Organism: Rattus norvegicus
Source: miEAA, GO Annotations indirect mature

microRNAs (3):
- rno-miR-125a-3p
- rno-miR-125a-5p
- rno-miR-455-5p

microRNA set: high-density lipoprotein particle receptor activity (GO:0070506)
